# NR4A1 (nuclear receptor subfamily 4 group A member 1)

Organism: Homo sapiens
Source: ChEA3 tissue library, all tissues
Content: genes co-expressed with the factor in samples of this tissue

Co-expressed genes (300):
FOSB BTG2 CH507-42P11.8 EGR3 CCN1 CSRNP1 JUN PER1 EGR2 ZFP36 TNS1 RHOB EGR1 SIK1 MAFK JUND PNPLA7 ATF3 C2CD4B FOSL2 C11orf96 ECHDC2 KDM6B TNS2 JUNB
HSPA1A ANO7 KLK4 NUTM2G NFIC BHLHE40 FOXQ1 NR4A3 MEF2D LTBP4 LENG8 LDLR NUMA1 LTBP3 CSRP1 AKR7A2P1 SELE NCOR2 MYH11 TNRC18 TAMALIN CRTC3 CIC IER2 TNXB
SRF CICP14 TRIB1 MAN2C1 EPAS1 SHANK3 TLE2 CX3CL1 SKI NR4A2 SGSM2 ZFP36L1 SGK1 ITPRIP ARID5A SFTPA2 MFSD2A MCL1 ARHGEF17 KLF4 RREB1 SMTN GADD45B FOS USP36
PGGHG RP11-958N24.1 MYC INHBB LIMS2 TAF1C HSPA12B LMAN1L ATN1 EGR4 PKD1P1 ARC MLLT6 SRRM2 ZNF331 CASZ1 MYO15B RERE ZBTB4 NUTM2F ZC3H12A PTPRB SFTPB KLF6 TRIM56
RP11-5A19.5 EEIG1 SOX18 SBNO2 SNRNP70 TCIM SYNM MYADM WWC1 ADGRF5 BRD2 IHH ZSWIM8 RP11-216M21.1 WASH5P PHLDB1 MIDN APOLD1 APCDD1 MAP3K6 RGCC D2HGDH KLF2 KMT2B TUBGCP6
TTLL3 SRCAP TSPYL2 TYRO3P NOTCH4 NCKAP5L RPTOR KLF9 CRISPLD2 NFKBIZ HSF4 CHD3 POTEI MROH1 PCSK7 DENND2B KDM2A IGFBP7 TOM1L2 SMOC2 SF1 PIM3 IRS2 FMO2 SFTPA1
PRELP LPP ARHGEF34P RAI1 PPP1R13B TSC2 CREBBP AGER COL16A1 ABCA3 INHA SLC26A7 FAM193B CASP12 SYNPO TMPRSS2 ENOSF1 SLCO2A1 SLC34A2 IDUA SETD1B FOXK1 SLC47A1 AC005779.2 CRACR2B
LAMB2 TMEM63A PDE4D SFTPC IQCN JRK ANAPC2 ZNF316 OBSL1 CNOT12 FOXP4 PPP1R12C DLL4 C7 AQP1 BRD9 CSGALNACT1 KMT2D ALOX15B MAPK8IP3 DUSP8 RASGRP3 SH2B1 SIN3B PLK3
SERTAD1 INTS3 RP11-514P8.6 HTRA3 HBEGF MLXIP PPP1R12B INTS1 SOCS3 SLC45A3 LMOD1 ID3 VMP1 CCDC57 SIDT2 PRR12 PPP1R13L KDM4B PPP1R15B MNT ID4 STEAP4 TBX3 NEDD9 MYLK
MICAL3 ANKLE2 PLXNB1 SMAD7 SEC16A OPLAH SLC25A25 STARD8 NRBP2 HDAC7 ZBTB45P2 LRRC32 KIFC3 C3orf36 ISM1 MIB2 ADAMTS10 SYMPK RP11-574K11.31 GREB1 LMBR1L ADAMTSL4 SEMA3G AKAP13 ADAMTS1
PLXNB2 YPEL2 STAT3 TMEM259 BCAM RP11-1212A22.1 ITPKC PILRB VEGFA SH3GLB2 ERF SHROOM1 EML3 MGRN1 EMP2 RP11-822E23.6 SLC25A29 BCL9L EPC1 REXO1 KANK2 NFIX TSHZ2 STAC2 ZMIZ2
VWA1 DUOX1 ENGASE HECTD4 FOXL2 AP000925.2 TRPM4 WDR6 MECP2 HSPG2 SFTPD OBSCN CEBPD SNED1 CASKIN2 GAK ALS2CL HDAC4 ADARB2 KSR1 DUSP1 CCDC85C ERGIC1 DNAJB4 ASXL1
